# GOBP_TYROSINE_PHOSPHORYLATION_OF_STAT_PROTEIN

Organism: Mus musculus
Source: MSigDB 2026.2.Mm, GO biological process

tyrosine phosphorylation of STAT protein

Members (44):
- Arl2bp (ADP-ribosylation factor-like 2 binding protein)
- Cav1 (caveolin 1, caveolae protein)
- Cnot7 (CCR4-NOT transcription complex, subunit 7)
- Cntf (ciliary neurotrophic factor)
- Csf1r (colony stimulating factor 1 receptor)
- Ctf1 (cardiotrophin 1)
- Erbb4 (erb-b2 receptor tyrosine kinase 4)
- Fer (FER tyrosine kinase)
- Fgfr3 (fibroblast growth factor receptor 3)
- Fyn (Fyn proto-oncogene, Src family tyrosine kinase)
- Ggnbp2 (gametogenetin binding protein 2)
- Gusb (glucuronidase, beta)
- Hes1 (hes family bHLH transcription factor 1)
- Hpx (hemopexin)
- Ifng (interferon gamma)
- Il12a (interleukin 12a)
- Il13 (interleukin 13)
- Il13ra1 (interleukin 13 receptor, alpha 1)
- Il15 (interleukin 15)
- Il18 (interleukin 18)
- Il2 (interleukin 2)
- Il21 (interleukin 21)
- Il22 (interleukin 22)
- Il22ra2 (interleukin 22 receptor, alpha 2)
- Il31ra (interleukin 31 receptor A)
- Il4 (interleukin 4)
- Il4ra (interleukin 4 receptor, alpha)
- Isl1 (ISL1 transcription factor, LIM/homeodomain)
- Jak1 (Janus kinase 1)
- Jak2 (Janus kinase 2)
- Kit (Kit proto-oncogene receptor tyrosine kinase)
- Lck (lck proto-oncogene, Src family tyrosine kinase)
- Lif (leukemia inhibitory factor)
- Osm (oncostatin M)
- Parp14 (poly (ADP-ribose) polymerase family, member 14)
- Parp9 (poly (ADP-ribose) polymerase family, member 9)
- Pecam1 (platelet/endothelial cell adhesion molecule 1)
- Pibf1 (progesterone immunomodulatory binding factor 1)
- Ptk6 (PTK6 protein tyrosine kinase 6)
- Ptpn2 (protein tyrosine phosphatase, non-receptor type 2)
- Socs1 (suppressor of cytokine signaling 1)
- Tnfrsf18 (tumor necrosis factor receptor superfamily, member 18)
- Tnfsf18 (tumor necrosis factor (ligand) superfamily, member 18)
- Traf3ip1

Exact source: GO:0007260
